GO term: L-cysteine biosynthetic process
Species: Gallus gallus
Database: Gene Ontology annotations
Description: The chemical reactions and pathways resulting in the formation of L-cysteine, 2-amino-3-mercaptopropanoic acid.
Identifier: GO:0019344
Synonyms: cysteine anabolism; cysteine biosynthesis; cysteine formation; cysteine synthesis
Parent terms: is a sulfur amino acid biosynthetic process; is a serine family amino acid biosynthetic process; is a proteinogenic amino acid biosynthetic process
Aspect: biological process
Evidence codes: IBA biological aspect of ancestor; IEA electronic annotation

Genes annotated directly (3):
- CBS (cystathionine beta-synthase): involved in, IEA
- CYLY (cysteine lyase): involved in, IEA; IBA
- CTH (cystathionine gamma-lyase): involved in, IBA; IEA
